microRNA set: GCCUCCU
Species: Homo sapiens
Database: miEAA, miRBase Seed family mature

microRNAs (2):
- hsa-miR-6829-3p
- hsa-miR-6791-3p
